Organism: Mus musculus
Source: miEAA, miRTarBase mature

microRNAs (1):
mmu-miR-136-5p

microRNA set: Etl4
